CBP 21632823 ChIP-Seq H3396 Human
Homo sapiens, Enrichr library ChEA 2022

Study: PMID:21632823
Set type: target genes near binding peaks of a transcription factor in ChIP experiments
Resource: https://maayanlab.cloud/chea3/

Genes (1593):
A1CF A2M A2ML1 ABCB9 ABCC2 ABCC8 ABHD4 ABI1 ABLIM1 ABTB2 ACACB ACAD10 ACADS ACADSB ACAT1 ACBD5 ACBD7 ACCSL ACER3 ACP2 ACRV1 ACSL5 ACSM4 ACTA2 ACTR1A
ADAM12 ADAM8 ADAMTS14 ADAMTS20 ADARB2 ADD3 ADIPOR2 ADK ADM ADO ADPRHL1 ADRA2A ADRB1 AEBP2 AFAP1L2 AGAP4 AGAP5 AGAP6 AGBL2 AHNAK AIFM2 AKAP5 AKR1C1 AKR1C2 AKR1C3
AKR1C4 AKR1E2 ALDH18A1 ALDH1L2 ALDH2 ALDH3B2 ALDH6A1 ALG10 ALG8 ALG9 ALKBH1 ALKBH3 ALKBH8 ALOX5 ALX4 AMBRA1 AMIGO2 AMN1 AMPD3 ANAPC16 ANAPC5 ANGPTL5 ANK3 ANKK1 ANKRD1
ANKRD16 ANKRD2 ANKRD22 ANKRD26 ANKRD30A ANKRD33 ANKRD42 ANKRD49 ANO1 ANO2 ANO3 ANO5 ANO9 ANXA11 ANXA7 ANXA8 ANXA8L1 AP2A2 AP3M1 APBB1 APBB1IP API5 APIP APLNR APLP2
APOA1 APOA4 APPL2 AQP11 ARAP1 ARFGAP2 ARHGAP1 ARHGAP11A ARHGAP12 ARHGAP19 ARHGAP20 ARHGAP21 ARHGAP22 ARHGEF12 ARHGEF17 ARID5B ARL3 ARL5B ARL6IP4 ARMC3 ARMS2 AS3MT ASAH2 ASAH2B ASB13
ASCC1 ASCL2 ASCL4 ASRGL1 ATAD1 ATE1 ATF1 ATG16L2 ATL3 ATOH7 ATP2A2 ATP2B1 ATRNL1 ATXN2 AVPI1 B3GAT1 B3GNT6 B4GALNT3 B4GALNT4 BACE1 BAG3 BAMBI BANF1 BARX2 BATF2
BAZ1A BBOX1 BCAT1 BCCIP BCDIN3D BCL7A BDNF BEND7 BEST1 BET1L BHLHE41 BICC1 BICD1 BLNK BLOC1S2 BMI1 BMPR1A BMS1 BNIP3 BRAP BRCA2 BRSK2 BTAF1 BTBD10 BTBD16
BTG1 BTG4 BTRC BUB3 BUD13 C1QL3 C1QTNF4 C1R C1S C2CD3 CABP2 CACNA1C CACNA2D4 CACNB2 CACNB3 CADM1 CALCA CALCB CALHM1 CALHM2 CALHM3 CALML3 CALML5 CAMK1D CAMK2G
CAND1 CAPRIN1 CAPS2 CAPZA3 CARD16 CASP12 CASP4 CASP7 CAT CATSPERB CBL CC2D2B CCAR1 CCDC3 CCDC34 CCDC6 CCDC60 CCDC63 CCDC7 CCDC73 CCDC77 CCDC81 CCDC83 CCDC86 CCDC88C
CCKBR CCND1 CCND2 CCNJ CCNY CD151 CD248 CD27 CD44 CD5 CD59 CD6 CD69 CD81 CD82 CD9 CDC123 CDC42EP2 CDH23 CDHR1 CDK1 CDK17 CDK2AP1 CDK8 CDKN1C
CDNF CDON CELF1 CELF2 CEND1 CEP164 CEP290 CEP55 CEP57 CFL2 CGRRF1 CH25H CHCHD1 CHGA CHID1 CHKA CHORDC1 CHRM1 CHRM4 CHRNA10 CHST1 CHST15 CHST3 CHUK CIMAP1A
CISD1 CIT CKAP4 CKAP5 CLEC1A CLEC4E CLIP1 CLNS1A CLPB CLRN3 CMAS CMKLR1 CNNM1 CNNM2 CNOT12 CNTF CNTN1 CNTN5 COL13A1 COL17A1 COL2A1 COL4A1 COMMD3 COMMD9 COMTD1
COPB1 CORO1C COX15 COX16 COX6A1 CPB2 CPEB3 CPN1 CPSF7 CPT1A CPXM2 CRADD CREB3L1 CREBL2 CREM CRTAC1 CRTAM CRY1 CRY2 CRYL1 CSGALNACT2 CSRNP2 CSRP2 CSRP3 CSTF2T
CSTF3 CTBP2 CTNNA3 CTNND1 CTR9 CTSC CTSD CTTN CUBN CUEDC2 CUL2 CUL5 CUTC CUZD1 CWC15 CWF19L1 CWF19L2 CXCL12 CXCR5 CYB5R2 CYP17A1 CYP26A1 CYP26C1 CYP2C18 CYP2C19
CYP2C8 CYP2C9 CYP2E1 CYP2R1 CYP46A1 DAGLA DBX1 DBX2 DCDC1 DCHS1 DCLRE1A DCLRE1C DCUN1D5 DDB1 DDB2 DDIT4 DDX11 DDX21 DDX47 DDX50 DDX6 DEFB108B DEGS2 DENND5A DENND5B
DEPDC7 DERA DGKZ DHCR7 DHTKD1 DHX32 DIP2B DIP2C DKK1 DKK3 DLAT DLG2 DLG5 DLK1 DMBT1 DNA2 DNAJB12 DNAJC1 DNAJC12 DNAJC24 DNAJC9 DNHD1 DNM1L DNMBP DNTT
DOCK1 DPCD DPP3 DPYSL4 DRD2 DRD4 DRGX DSCAML1 DTX1 DUSP13B DUSP5 DUSP6 DUSP8 DYDC1 DYDC2 DYRK4 E2F7 E2F8 EBF3 ECD ECHDC3 EED EGLN3 EGR2 EHD1
EHF EI24 EIF3A EIF3F EIF3M EIF4EBP2 EIF4G2 EIF5AL1 ELF5 ELOVL3 ELP4 EMP1 EMX2 ENKUR ENOX1 ENTPD1 ENTPD7 EPC1 EPS8L2 ERC1 ERCC6 ERLIN1 ERP29 ESRRA ETNK1
EXOC6 EXOSC1 EXT2 FADD FADS3 FAIM2 FAM107B FAM111B FAM13C FAM149B1 FAM168A FAM170B FAM171A1 FAM181B FAM24A FAM25A FAM25C FAM53B FANCF FANK1 FAR1 FAR2 FARP1 FAS FAT3
FBXL14 FBXL15 FBXO3 FBXW4 FCHSD2 FGF19 FGF3 FGF4 FGF6 FGF8 FGFBP3 FGFR1OP2 FGFR2 FIBIN FIGNL2 FJX1 FKBP4 FLRT1 FLT1 FLT3 FMNL3 FNBP4 FOLH1 FOSL1 FOXI2
FOXN4 FOXO1 FRAT1 FRAT2 FRMD4A FRMPD2 FRS2 FSHB FTH1 FXYD4 FYRD1 FZD10 FZD4 FZD8 G2E3 GAB2 GAD2 GAL GALC GALNT8 GANAB GAS2 GATA3 GBF1 GDF10
GDI2 GDPD4 GDPD5 GFRA1 GHITM GIT2 GJB6 GJD4 GLIPR1L1 GLRX3 GLTP GLUD1 GLYAT GLYATL1 GLYATL2 GNPTAB GNS GOLGA7B GOT1 GPAM GPHA2 GPR158 GPR19 GPR26 GPR83
GPRIN2 GRIA4 GRID1 GRIK4 GRIP1 GRK5 GRM5 GSG1 GSTO2 GSTP1 GTF2F2 GTF2H1 GTPBP4 GUCY1A2 GXYLT1 GYS2 HABP2 HBE1 HDAC7 HECTD2 HELB HELLS HEPHL1 HEPN1 HERC4
HHEX HIF1A HIF1AN HIGD1C HIPK3 HK1 HKDC1 HMX3 HNRNPF HNRNPH3 HOMEZ HOXC13 HPS1 HPS6 HPSE2 HPX HRAS HRK HSD17B12 HSD17B6 HSPA12A HSPA14 HSPA8 HTATIP2 HTR3A
HTR7 HTRA1 HYLS1 IDE IDI1 IDI2 IFIT1 IFIT1B IFIT2 IFIT3 IFIT5 IFITM1 IFITM2 IFITM5 IFNG IGF2 IGHMBP2 IGSF22 IL15RA IL18 IL18BP IL2RA IMMP1L INA INCENP
INF2 INHBC INPP5A INPP5F INS INSM2 INTS4 IPMK IPO7 IQSEC3 IRAK3 IRF7 ISM2 ITGA8 ITGB1 ITIH2 ITIH5 ITPR2 ITPRIP JAKMIP3 JAM3 JDP2 JMJD1C JRKL KAT5
KAZALD1 KBTBD3 KCNA1 KCNA4 KCNA5 KCNA6 KCNC1 KCNH3 KCNIP2 KCNJ1 KCNJ11 KCNJ8 KCNK18 KCNMA1 KCNMB4 KCNQ1 KCTD4 KDM2A KDM5A KIAA1217 KIF11 KIF20B KIF26A KIF5B KIN
KITLG KL KLC2 KLF6 KLHL35 KLRD1 KLRF1 KLRG1 KNDC1 KRAS KRT7 KRT78 KRTAP5-11 KRTAP5-5 KRTAP5-6 LALBA LARP4 LARP4B LATS2 LBX1 LCOR LDB1 LDB3 LDHA LDHAL6A
LDHC LDLRAD3 LEMD3 LGI1 LGR4 LHPP LHX5 LIMA1 LIPA LIPF LIPJ LIPK LIPM LIPN LIPT2 LMO1 LMO2 LOXL4 LRIG3 LRIT1 LRIT2 LRP4 LRP5 LRRC10B LRRC18
LRRC20 LRRC27 LRRC32 LRRC4C LRRC55 LRRC56 LRRK2 LRRTM3 LRTM2 LRTOMT LSP1 LTBP3 LUZP2 LYVE1 LYZL1 LYZL2 LZTS2 MAB21L1 MACROD1 MADD MAP1LC3B2 MAP3K11 MAP3K8 MAP6 MAPK8
MAPK8IP1 MARK2 MARVELD1 MASTL MAT1A MBIP MBL2 MCM10 MCRS1 MDM2 ME3 MED17 MED19 MED21 MEIG1 METAP2 MGA MGMT MICAL2 MINPP1 MKI67 MKX MLLT10 MLXIP MMP13
MMP19 MMP20 MMP21 MMP26 MMP7 MMRN2 MMS19 MOB2 MORN4 MPEG1 MPHOSPH8 MPHOSPH9 MPP7 MPPED2 MPZL3 MRC1 MRGPRD MRGPRE MRGPRF MRGPRX1 MRGPRX2 MRGPRX4 MRPL11 MRPL16 MRPL21
MRPL23 MRPL43 MRPL48 MRPS16 MS4A1 MS4A10 MS4A12 MS4A13 MS4A15 MS4A2 MS4A3 MS4A6A MS4A6E MS4A7 MSI1 MSMB MSRB2 MTA2 MTCH2 MTG1 MTHFD1 MTIF3 MTMR2 MTPAP MUC15
MUC2 MUC5B MUC6 MUCL1 MXI1 MYBPC1 MYBPC3 MYEOV MYF5 MYO1H MYO3A MYO7A MYOD1 MYOF MYOZ1 MYPN NAALADL1 NADSYN1 NANOS1 NAP1L4 NARS2 NAT10 NAV2 NCAM1 NCAPD3
NCKAP5L NCOA4 NDST2 NDUFB8 NEBL NEDD1 NEK5 NELL1 NET1 NEU3 NEUROD4 NEUROG3 NFKB2 NFKBIA NFRKB NGDN NHLRC2 NINJ2 NKX1-2 NKX2-3 NKX6-2 NLRP10 NLRP6 NMT2 NNMT
NOC3L NODAL NOLC1 NOX4 NPAS3 NPAT NPFFR1 NPM3 NPS NR1H4 NRAP NRBF2 NRG3 NRGN NRIP3 NRP1 NRXN2 NSMCE4A NSUN6 NT5C2 NT5DC3 NTF3 NTS NUAK1 NUBPL
NUCB2 NUDT13 NUDT5 NUP107 NUP160 NUP98 OAF OASL OAT OGDHL OIT3 OLAH OLFML1 ONECUT1 OPALIN OPCML OPN4 OPTN OR10A3 OR10A5 OR10A6 OR10AD1 OR10V1 OR10W1 OR2AG2
OR2AT4 OR2D2 OR4A16 OR4A47 OR4A5 OR4B1 OR4C12 OR4C13 OR4C15 OR4C3 OR4C45 OR4C6 OR4D9 OR4P4 OR4Q3 OR4S1 OR51B6 OR51D1 OR51E2 OR51F1 OR51I2 OR51S1 OR51V1 OR52B2 OR52B4
OR52B6 OR52D1 OR52E2 OR52E4 OR52H1 OR52K1 OR52K2 OR52M1 OR52R1 OR56A1 OR56A3 OR56B4 OR5A2 OR5AK2 OR5AP2 OR5AS1 OR5B17 OR5B21 OR5D13 OR5M1 OR5M11 OR5W2 OR6C4 OR6Q1 OR8B2
OR8I2 OR8J1 OR9G4 OR9I1 OR9K2 OR9Q1 OSBP OSBPL5 OTUB1 OTUD1 OVCH1 OVCH2 OVOL1 OXA1L P2RX3 P2RX4 P2RX7 P2RY2 P2RY6 P4HA1 P4HA3 PAAF1 PACS1 PACSIN3 PAH
PAK1 PAMR1 PANK1 PANX1 PANX3 PAOX PAPSS2 PARD3 PARG PARP11 PARVA PATE1 PATE3 PATE4 PATL1 PAX2 PAX6 PAX9 PBLD PC PCBD1 PCDH15 PCF11 PCGF5 PCGF6
PDCD11 PDCD4 PDE3A PDE3B PDE6C PDGFD PDLIM1 PDSS1 PDZD7 PDZD8 PEBP1 PFKFB3 PFKP PGA3 PGA5 PGAM1 PGAP2 PGBD3 PGM2L1 PGR PHF21A PHLDA2 PHLDB1 PHOX2A PHRF1
PHYH PHYHIPL PI4K2A PICALM PIK3AP1 PIK3C2A PIK3C2G PIP4K2A PITPNM2 PITRM1 PITX3 PKD2L1 PKP2 PKP3 PLA2G12B PLAC9 PLAU PLCE1 PLEKHA1 PLEKHA5 PLEKHA7 PLEKHB1 PLEKHG3 PLEKHG6 PLEKHG7
PLXDC2 PLXNC1 PMCH PNLIP PNLIPRP1 PNLIPRP2 PNLIPRP3 POFUT4 POLA2 POLD3 POLL POLR2G POLR3A POLR3B POU2AF1 PPA1 PPFIA1 PPFIBP2 PPIF PPM1H PPME1 PPP1CC PPP1R3C PPP2R1B PPP2R2D
PPP3CB PPRC1 PPTC7 PRB4 PRCP PRDM11 PRDM4 PRDX3 PRF1 PRG3 PRICKLE1 PRKAB1 PRKCQ PRKG1 PRLHR PRMT3 PRMT8 PRPF18 PRPF19 PRPF40B PRR5L PRRG4 PRSS23 PRTFDC1 PSAP
PSD PSEN1 PSMA1 PSMC3 PSMD13 PSTK PTCHD3 PTDSS2 PTER PTF1A PTHLH PTPMT1 PTPN11 PTPN5 PTPRB PTPRE PTPRJ PTPRQ PWP1 PWWP2B PYGM PYROXD2 PZP QSER1 RAB11FIP2
RAB18 RAB21 RAB30 RAB35 RAB38 RAB3IP RAB6A RAD52 RAD9A RAG2 RALGAPA1 RAP1B RAPSN RASAL1 RASGEF1A RASGRP2 RASSF10 RASSF3 RASSF4 RASSF8 RBM14 RBM17 RBM20 RBM4 RBM4B
RBMXL2 RBP3 RBP4 RCBTB2 RCE1 RCN1 RCOR1 RCOR2 RDH12 REEP3 RELT RERG RERGL RET REXO2 RFX4 RFX7 RGR RGS10 RGS6 RHOBTB1 RHOD RHOG RHOJ RIC3
RIC8A RIC8B RILPL1 RIMKLB RNASEH2C RNF121 RNF141 RNF169 RNF214 RNF6 RNFT2 RNH1 RNLS ROBO3 RPAP3 RPH3A RPL10L RPL21 RPL27A RPLP0 RPP30 RPP38 RPS13 RPS24 RPS3
RRAS2 RRM1 RRP12 RRP8 RSF1 RSU1 RTKN2 RTN3 RTN4RL2 RUFY2 SAA1 SAMD8 SAP18 SAR1A SART1 SAXO6 SBF2 SBNO1 SCD SCGB1A1 SCGB1C1 SCGB1D1 SCGB1D2 SCGB1D4 SCGB2A1
SCN3B SCN4B SCN8A SCUBE2 SCYL1 SCYL2 SDHAF2 SDHD SEC23IP SEC24C SEC31B SEC61A2 SEMA4G SEPHS1 SERGEF SERPINA1 SERPINH1 SFMBT2 SFRP5 SFTPA1 SFTPD SFXN2 SFXN3 SFXN4 SGMS1
SGPL1 SGPP1 SH2B3 SH2D4B SH3PXD2A SHANK2 SIAH3 SIGIRR SIK2 SIK3 SIRT1 SIRT3 SLC15A3 SLC16A12 SLC16A9 SLC17A6 SLC17A8 SLC18A2 SLC18A3 SLC1A2 SLC22A10 SLC22A11 SLC22A12 SLC22A24 SLC22A25
SLC22A6 SLC22A8 SLC22A9 SLC25A16 SLC25A22 SLC25A28 SLC29A2 SLC29A3 SLC2A13 SLC2A14 SLC35C1 SLC35E3 SLC35F2 SLC36A4 SLC37A2 SLC38A1 SLC38A4 SLC39A12 SLC39A13 SLC43A3 SLC46A3 SLC4A8 SLC5A12 SLC5A8 SLC6A13
SLC6A15 SLC6A5 SLC7A1 SLC7A8 SLCO1B3 SLCO1C1 SLCO2B1 SLIT1 SLK SMAGP SMC3 SMNDC1 SMPD1 SMTNL1 SMUG1 SNCG SNRNP35 SNX15 SNX19 SNX32 SOCS2 SORBS1 SORCS1 SORCS3 SORL1
SOX5 SOX6 SPAG6 SPDYC SPI1 SPOCK2 SPON1 SPPL3 SPRY2 SPTBN2 SPTY2D1 SRGAP1 SRGN SRRM4 SSPN ST14 ST8SIA1 ST8SIA6 STAM STAMBPL1 STARD10 STIM1 STK32C STK33 STK38L
STOML3 STOX1 SUFU SUPV3L1 SUV39H2 SVIL SVIP SVOP SWAP70 SYCE1 SYCP3 SYNE2 SYNPO2L SYT1 SYT12 SYT13 SYT7 SYT8 SYT9 SYTL2 TACC2 TACR2 TAF3 TAF5 TALDO1
TAOK3 TBC1D12 TBC1D15 TBCEL TBK1 TBPL2 TBX3 TCERG1L TCF7L2 TCHP TCIRG1 TCN1 TCTN1 TCTN3 TDRD1 TEAD1 TEAD4 TECTA TECTB TET1 TFAM TH THNSL1 THRSP TIAL1
TIMM10 TIMM23 TJP1 TLL2 TLX1 TM7SF2 TM9SF3 TMBIM6 TMCC3 TMED2 TMEM117 TMEM123 TMEM132B TMEM132C TMEM132D TMEM135 TMEM138 TMEM179 TMEM216 TMEM218 TMEM223 TMEM233 TMEM26 TMEM41B TMEM72
TMEM80 TMEM86A TMPRSS12 TMPRSS4 TMPRSS5 TMTC1 TMTC2 TNFRSF19 TNKS2 TNNT3 TOLLIP TP53I11 TPCN2 TPH1 TPP1 TRAF3 TRAF6 TRDMT1 TREH TRHDE TRIM21 TRIM22 TRIM29 TRIM3 TRIM34
TRIM44 TRIM6-TRIM34 TRIM66 TRIM68 TRIM8 TRPC6 TRPM5 TRUB1 TSG101 TSKU TSPAN11 TSPAN14 TSPAN15 TSPAN18 TSPAN32 TSPAN4 TSPAN8 TSPAN9 TSSC4 TTC12 TTC17 TTC36 TUB TUBA1A TUBAL3
TUBB8 TUBGCP2 TYR TYSND1 UBE2D1 UBE4A UBL3 UBQLNL UBTD1 UCMA UCN3 UCP3 UEVLD UNC5B UNC93B1 UPF2 UROS USH1C USP12 USP35 USP47 USP54 USP6NL UTF1 UVRAG
VAX1 VCL VDAC2 VDR VEZT VIM VPS26A VPS37B VTI1A VWA2 VWCE VWF WAC WDFY4 WDHD1 WDR11 WDR37 WDR89 WEE1 WNK1 WNT11 WNT8B WSCD2 WT1 XPNPEP1
XPO4 XRRA1 YAP1 YARS2 YME1L1 YY1 ZAR1L ZBED5 ZBTB16 ZC3H12C ZCCHC24 ZDHHC13 ZDHHC16 ZDHHC6 ZEB1 ZFC3H1 ZFYVE27 ZMIZ1 ZMYND11 ZNF143 ZNF195 ZNF214 ZNF215 ZNF22 ZNF239
ZNF248 ZNF25 ZNF32 ZNF33A ZNF33B ZNF365 ZNF37A ZNF438 ZNF485 ZNF487 ZNF488 ZNF503 ZNF511 ZNF518A ZNF641 ZNF705A ZRANB1 ZWINT
